Organism: Homo sapiens
Source: Harmonizome dataset HMDB Metabolites of Enzymes
Set type: metabolite
Association: protein-metabolite associations by manual literature curation
Measurement: association by literature curation

Genes (34):
- PNLIP (pancreatic lipase)
- PLB1 (phospholipase B1)
- PNPLA3 (patatin like domain 3, 1-acylglycerol-3-phosphate O-acyltransferase)
- DGAT1 (diacylglycerol O-acyltransferase 1)
- MTTP (microsomal triglyceride transfer protein)
- APOA5 (apolipoprotein A5)
- APOC3 (apolipoprotein C3)
- CES1 (carboxylesterase 1)
- LPL (lipoprotein lipase)
- MGLL (monoglyceride lipase)
- CPT1A (carnitine palmitoyltransferase 1A)
- LIPE (lipase E, hormone sensitive type)
- LIPG (lipase G, endothelial type)
- MOGAT1 (monoacylglycerol O-acyltransferase 1)
- CETP (cholesteryl ester transfer protein)
- MOGAT2 (monoacylglycerol O-acyltransferase 2)
- LIPF (lipase F, gastric type)
- PNLIPRP2 (pancreatic lipase related protein 2 (gene/pseudogene))
- APOA4 (apolipoprotein A4)
- CD36 (CD36 molecule (CD36 blood group))
- PNLIPRP1 (pancreatic lipase related protein 1)
- PNPLA4 (patatin like domain 4, phospholipase and triacylglycerol lipase)
- APOA1 (apolipoprotein A1)
- APOB (apolipoprotein B)
- SLC27A1 (solute carrier family 27 member 1)
- LIPA (lipase A, lysosomal acid type)
- CPT2 (carnitine palmitoyltransferase 2)
- CPT1B (carnitine palmitoyltransferase 1B)
- LIPC (lipase C, hepatic type)
- MOGAT3 (monoacylglycerol O-acyltransferase 3)
- DGAT2 (diacylglycerol O-acyltransferase 2)
- CEL (carboxyl ester lipase)
- APOE (apolipoprotein E)
- P4HB (prolyl 4-hydroxylase subunit beta)

Gene list: TG(14:0/22:5(7Z,10Z,13Z,16Z,19Z)/22:5(4Z,7Z,10Z,13Z,16Z))
Link: http://www.hmdb.ca/metabolites/HMDB42893
